central nervous system disease
Drosophila melanogaster, Alliance of Genome Resources disease annotations

A nervous system disease that affects either the spinal cord (myelopathy) or brain (encephalopathy) of the central nervous system.

Identifier: DOID:331
Synonyms: central nervous system diseases; central nervous system disorder; CNS Disease; CNS disorder
Parent terms: is a nervous system disease
Child terms with annotated genes: autoimmune disease of central nervous system (89); endocrine-cerebro-osteodysplasia syndrome (1); hyperekplexia (14); hemiplegia (1); ocular motility disease (57); quadriplegia (1); neurodegenerative disease (1384); spinal cord disease (443); movement disease (599); paraplegia (87); encephalomyelitis (54); Central Nervous System Infections (83); Central Nervous System Neoplasms (281); brain disease (2841); meningitis (27)
Further genes annotated only to more specific terms: 3159
Evidence codes: IEA electronic annotation

Associated genes (9):
- Sod2 (Superoxide dismutase 2 (Mn)): implicated via orthology, IEA based on SOD2 (Hsa)
- Tao (Tao): implicated, CEC (P{GD8262}unspecified) PMID:31230721; CEC (P{KK108458}unspecified) PMID:31230721
- mAcon2 (Mitochondrial aconitase 2): implicated via orthology, IEA based on ACO1 (Sce)
- GluRIA (Glutamate receptor IA): implicated, CEA (P{UAS-GluRIA.LcA729T.A690V}unspecified) PMID:35031858
- Pits (Protein interacting with Ttk69 and Sin3A): implicated, CEA (P{KK108903}unspecified) PMID:35044823
- Ccm3 (Cerebral cavernous malformation 3): implicated via orthology, IEA based on PDCD10 (Hsa)
- Tmem63 (Transmembrane protein 63): implicated, CEA (Tmem63<CRISPR1>|Tmem63<2.GAL4>) PMID:38388853; CEA (Tmem63<CRISPR1>) PMID:38388853; CEA (P{UAS-Tmem63.G540S.GFP}unspecified) PMID:38388853
- Iswi (Imitation SWI): implicated, CEA (Iswi<2>) PMID:33980485; CEA (P{TRiP.HMS00628}unspecified) PMID:33980485
- mAcon1 (Mitochondrial aconitase 1): implicated via orthology, IEA based on ACO1 (Sce)
